brown fat cell differentiation
Mus musculus, Gene Ontology annotations

The process in which a relatively unspecialized cell acquires specialized features of a brown adipocyte, an animal connective tissue cell involved in adaptive thermogenesis. Brown adipocytes contain multiple small droplets of triglycerides and a high number of mitochondria.

Identifier: GO:0050873
Synonyms: brown adipocyte cell differentiation; brown adipocyte differentiation
Parent terms: is a fat cell differentiation
Aspect: biological process
Evidence codes: EXP inferred from experiment; IBA biological aspect of ancestor; IDA direct assay; IEA electronic annotation; IEP expression pattern; IGI genetic interaction; IMP mutant phenotype

Genes annotated directly (45):
- Slc2a4 (solute carrier family 2 (facilitated glucose transporter), member 4): acts upstream of or within, IDA (results in acquisition of features of adipocyte) PMID:18492766
- Lncbate10 (brown adipose tissue enriched long noncoding RNA 10): acts upstream of or within, EXP PMID:28763438; IDA PMID:28763438
- Slc39a13 (solute carrier family 39 (metal ion transporter), member 13): involved in, IMP PMID:28854265
- Adrb1 (adrenergic receptor, beta 1): acts upstream of or within, IGI with Adrb2 (occurs in brown fat; results in acquisition of features of brown adipocyte) PMID:12387862; IGI with Adrb3 (occurs in brown fat; results in acquisition of features of brown adipocyte) PMID:12387862 | involved in, IEA
- Zfp423 (zinc finger protein 423): involved in, IMP PMID:20200519
- Metrnl (meteorin, glial cell differentiation regulator-like): involved in, IDA PMID:24906147
- Sh2b2 (SH2B adaptor protein 2): acts upstream of or within, IDA (results in acquisition of features of adipocyte) PMID:18492766
- Ero1a (endoplasmic reticulum oxidoreductase 1 alpha): acts upstream of or within, IDA (results in acquisition of features of adipocyte) PMID:18492766
- Scd1 (stearoyl-Coenzyme A desaturase 1): acts upstream of or within, IDA (results in acquisition of features of adipocyte) PMID:18492766
- Prdm16 (PR domain containing 16): involved in, IMP PMID:17618855; IDA PMID:18483224; IDA PMID:18719582; IDA PMID:19641492; 7 more
- Pparg (peroxisome proliferator activated receptor gamma): acts upstream of or within, IDA PMID:18492766 | involved in, IDA PMID:40355558
- Adrb3 (adrenergic receptor, beta 3): acts upstream of or within, IGI with Adrb1 (occurs in brown fat; results in acquisition of features of brown adipocyte) PMID:12387862; IGI with Adrb2 (occurs in brown fat; results in acquisition of features of brown adipocyte) PMID:12387862
- Lncbate1 (brown adipose tissue enriched long non-coding RNA 1): acts upstream of or within, IMP PMID:25921091 | involved in, IMP PMID:32513690
- Adig (adipogenin): involved in, IEP PMID:15567149; IDA PMID:41196993; IBA
- Bnip3 (BCL2/adenovirus E1B interacting protein 3): acts upstream of or within, IDA (results in acquisition of features of adipocyte) PMID:18492766
- Dio2 (deiodinase, iodothyronine, type II): acts upstream of or within, IDA PMID:28763438
- Dhrs7b (dehydrogenase/reductase 7B): acts upstream of or within, IDA PMID:28930673
- Aldh6a1 (aldehyde dehydrogenase family 6, subfamily A1): acts upstream of or within, IDA (results in acquisition of features of adipocyte) PMID:18492766
- Lama4 (laminin, alpha 4): acts upstream of or within, IDA (results in acquisition of features of adipocyte) PMID:18492766
- Cebpb (CCAAT/enhancer binding protein beta): involved in, IMP PMID:19641492
- Nudt7 (nudix hydrolase 7): acts upstream of or within, IDA (results in acquisition of features of adipocyte) PMID:18492766
- Ffar4 (free fatty acid receptor 4): involved in, IMP PMID:27853148
- Ebf2 (early B cell factor 2): acts upstream of or within, IDA PMID:23499423
- Fabp4 (fatty acid binding protein 4, adipocyte): acts upstream of or within, IDA (results in acquisition of features of adipocyte) PMID:18492766
- Mb (myoglobin): acts upstream of or within, IDA (results in acquisition of features of adipocyte) PMID:18492766
- Bcat2 (branched chain aminotransferase 2, mitochondrial): acts upstream of negative effect, IMP PMID:35075301
- Arl4a (ADP-ribosylation factor-like 4A): acts upstream of or within, IDA (results in acquisition of features of adipocyte) PMID:18492766
- Rarres2 (retinoic acid receptor responder (tazarotene induced) 2): acts upstream of or within, IDA (results in acquisition of features of adipocyte) PMID:18492766
- Fabp3 (fatty acid binding protein 3, muscle and heart): acts upstream of or within, IDA PMID:28763438
- Plac8 (placenta-specific 8): acts upstream of or within, IMP (results in acquisition of features of brown adipocyte) PMID:21982742
- Cebpa (CCAAT/enhancer binding protein alpha): acts upstream of or within, IDA (results in acquisition of features of adipocyte) PMID:18492766
- Mrap (melanocortin 2 receptor accessory protein): acts upstream of or within, IDA (results in acquisition of features of adipocyte) PMID:18492766
- Adipoq (adiponectin, C1Q and collagen domain containing): acts upstream of or within, IDA (results in acquisition of features of adipocyte) PMID:18492766
- Itga6 (integrin alpha 6): acts upstream of or within, IDA (results in acquisition of features of adipocyte) PMID:18492766
- Selenbp1 (selenium binding protein 1): acts upstream of or within, IDA (results in acquisition of features of adipocyte) PMID:18492766
- Zfp516 (zinc finger protein 516): involved in, IMP PMID:25578880
- Ucp1 (uncoupling protein 1 (mitochondrial, proton carrier)): acts upstream of or within, IDA PMID:28763438 | involved in, IEP PMID:15567149
- Lamb3 (laminin, beta 3): acts upstream of or within, IDA (results in acquisition of features of adipocyte) PMID:18492766
- Rgs2 (regulator of G-protein signaling 2): acts upstream of or within, IDA (results in acquisition of features of adipocyte) PMID:18492766
- Ptgs2 (prostaglandin-endoperoxide synthase 2): involved in, IMP PMID:20448152
- Ythdc1 (YTH domain containing 1): involved in, IDA PMID:40355558
- Adrb2 (adrenergic receptor, beta 2): acts upstream of or within, IGI with Adrb1 (occurs in brown fat; results in acquisition of features of brown adipocyte) PMID:12387862; IGI with Adrb3 (occurs in brown fat; results in acquisition of features of brown adipocyte) PMID:12387862 | involved in, IEA
- Ehmt1 (euchromatic histone methyltransferase 1): involved in, IDA PMID:24196706; IDA PMID:24703692
- Lrg1 (leucine-rich alpha-2-glycoprotein 1): acts upstream of or within, IDA (results in acquisition of features of adipocyte) PMID:18492766
- Pex11a (peroxisomal biogenesis factor 11 alpha): acts upstream of or within, IDA (results in acquisition of features of adipocyte) PMID:18492766
